# L-type voltage-gated calcium channel complex

Organism: Mus musculus
Source: Gene Ontology annotations
Aspect: cellular component
Evidence codes: IBA biological aspect of ancestor; IDA direct assay; IEA electronic annotation; ISO sequence orthology; ISS sequence or structural similarity

A type of voltage-dependent calcium channel responsible for excitation-contraction coupling of skeletal, smooth, and cardiac muscle. 'L' stands for 'long-lasting' referring to the length of activation.

Genes annotated directly (11):
- Cacna1c (calcium channel, voltage-dependent, L type, alpha 1C subunit): part of, ISS; ISO
- Cacna1d (calcium channel, voltage-dependent, L type, alpha 1D subunit): part of, IEA; ISO
- Cacna1s (calcium channel, voltage-dependent, L type, alpha 1S subunit): part of, ISS
- Cacna2d1 (calcium channel, voltage-dependent, alpha2/delta subunit 1): part of, ISS; IBA; ISO; IEA
- Cacnb2 (calcium channel, voltage-dependent, beta 2 subunit): part of, ISS; ISO; IEA
- Cacnb3 (calcium channel, voltage-dependent, beta 3 subunit): part of, ISS; ISO; IEA
- Cacng1 (calcium channel, voltage-dependent, gamma subunit 1): part of, ISS; IBA; ISO
- Cacng4 (calcium channel, voltage-dependent, gamma subunit 4): part of, ISS; IEA; ISO
- Cacng6 (calcium channel, voltage-dependent, gamma subunit 6): part of, ISS; IBA; IEA; ISO
- Cacng7 (calcium channel, voltage-dependent, gamma subunit 7): part of, ISS; IEA; ISO
- Cacng8 (calcium channel, voltage-dependent, gamma subunit 8): part of, IDA PMID:21127204

Identifier: GO:1990454
Parent terms: is a voltage-gated calcium channel complex; part of T-tubule
